# GO0048514 blood vessel morphogenesis

Organism: Homo sapiens
Source: miEAA, miRWalk GO mature

microRNAs (32):
- hsa-miR-1-3p
- hsa-miR-100-5p
- hsa-miR-101-3p
- hsa-miR-1180-3p
- hsa-miR-124-3p
- hsa-miR-125b-5p
- hsa-miR-138-5p
- hsa-miR-145-5p
- hsa-miR-155-5p
- hsa-miR-192-5p
- hsa-miR-194-5p
- hsa-miR-200b-3p
- hsa-miR-200c-3p
- hsa-miR-204-5p
- hsa-miR-206
- hsa-miR-21-5p
- hsa-miR-215-5p
- hsa-miR-23b-3p
- hsa-miR-26b-5p
- hsa-miR-27b-5p
- hsa-miR-302a-3p
- hsa-miR-30a-5p
- hsa-miR-331-3p
- hsa-miR-335-5p
- hsa-miR-342-3p
- hsa-miR-484
- hsa-miR-520h
- hsa-miR-615-3p
- hsa-miR-744-5p
- hsa-miR-877-5p
- hsa-miR-935
- hsa-miR-99b-3p
